microRNA set: negative regulation of epithelial to mesenchymal transition (GO:0010719)
Species: Homo sapiens
Database: miEAA, GO Annotations indirect mature

microRNAs (691):
hsa-miR-98-3p, hsa-miR-338-3p, hsa-miR-185-3p, hsa-miR-92a-2-5p, hsa-miR-548ae-3p, hsa-miR-615-5p, hsa-miR-520e-3p, hsa-miR-518c-3p, hsa-miR-1229-3p, hsa-miR-520a-3p, hsa-miR-6791-5p, hsa-miR-676-5p, hsa-miR-939-3p, hsa-miR-223-5p, hsa-miR-4477b, hsa-miR-744-5p, hsa-miR-4763-3p, hsa-miR-1260b, hsa-miR-3199, hsa-miR-24-2-5p, hsa-miR-3714, hsa-miR-17-5p, hsa-miR-451b, hsa-miR-940, hsa-miR-7114-3p,
hsa-miR-1-5p, hsa-miR-188-5p, hsa-miR-4715-5p, hsa-let-7f-5p, hsa-miR-4644, hsa-miR-500a-5p, hsa-miR-744-3p, hsa-miR-3973, hsa-miR-520b-3p, hsa-miR-30b-5p, hsa-miR-92b-3p, hsa-miR-4319, hsa-miR-185-5p, hsa-miR-218-2-3p, hsa-miR-548az-5p, hsa-miR-4779, hsa-miR-3189-5p, hsa-miR-34b-5p, hsa-miR-519d-3p, hsa-miR-3133, hsa-miR-4766-3p, hsa-miR-190b-5p, hsa-miR-32-5p, hsa-miR-4797-5p, hsa-miR-494-5p,
hsa-miR-548ax, hsa-miR-30c-1-3p, hsa-miR-34a-5p, hsa-miR-324-3p, hsa-miR-6816-3p, hsa-miR-3125, hsa-miR-573, hsa-miR-6842-5p, hsa-miR-6826-5p, hsa-miR-665, hsa-miR-150-5p, hsa-miR-544a, hsa-miR-3652, hsa-miR-320a-3p, hsa-miR-4430, hsa-miR-6877-3p, hsa-miR-8081, hsa-miR-449a, hsa-miR-193b-3p, hsa-miR-7851-3p, hsa-miR-4668-5p, hsa-miR-522-5p, hsa-miR-4735-5p, hsa-miR-5583-3p, hsa-miR-519c-3p,
hsa-miR-1250-3p, hsa-let-7f-2-3p, hsa-miR-6504-5p, hsa-miR-29a-3p, hsa-miR-4433a-3p, hsa-miR-6748-5p, hsa-miR-424-5p, hsa-miR-654-5p, hsa-miR-93-5p, hsa-miR-125a-5p, hsa-miR-215-5p, hsa-miR-490-5p, hsa-miR-3144-5p, hsa-miR-1283, hsa-miR-6079, hsa-miR-363-5p, hsa-miR-155-3p, hsa-miR-4777-5p, hsa-miR-5585-5p, hsa-miR-187-5p, hsa-miR-4686, hsa-miR-486-3p, hsa-miR-24-3p, hsa-miR-6505-5p, hsa-miR-518e-5p,
hsa-miR-758-5p, hsa-miR-9500, hsa-miR-186-5p, hsa-miR-6794-5p, hsa-miR-190a-3p, hsa-miR-4476, hsa-miR-4673, hsa-miR-519b-5p, hsa-miR-4700-5p, hsa-miR-103a-3p, hsa-miR-3972, hsa-miR-4789-3p, hsa-miR-520f-3p, hsa-miR-140-5p, hsa-miR-92a-1-5p, hsa-miR-519a-3p, hsa-miR-6776-5p, hsa-miR-3646, hsa-miR-18a-5p, hsa-miR-5584-3p, hsa-miR-644a, hsa-miR-548an, hsa-miR-6769b-5p, hsa-miR-3918, hsa-miR-4768-3p,
hsa-miR-4306, hsa-miR-1290, hsa-miR-939-5p, hsa-miR-3671, hsa-miR-6727-3p, hsa-miR-4446-5p, hsa-miR-26a-5p, hsa-miR-522-3p, hsa-miR-365b-5p, hsa-miR-6805-3p, hsa-miR-638, hsa-miR-328-3p, hsa-miR-1244, hsa-miR-6867-5p, hsa-miR-197-5p, hsa-miR-200c-5p, hsa-miR-4670-3p, hsa-miR-505-5p, hsa-miR-548az-3p, hsa-miR-221-3p, hsa-miR-8089, hsa-miR-6512-3p, hsa-miR-379-3p, hsa-miR-548aj-3p, hsa-miR-20a-3p,
hsa-miR-200a-5p, hsa-miR-4530, hsa-miR-4524b-5p, hsa-miR-411-3p, hsa-miR-206, hsa-miR-6762-3p, hsa-miR-4328, hsa-miR-7154-3p, hsa-miR-200a-3p, hsa-miR-4693-3p, hsa-miR-503-5p, hsa-miR-106a-5p, hsa-miR-8078, hsa-miR-6840-3p, hsa-miR-3664-3p, hsa-miR-96-3p, hsa-miR-372-5p, hsa-miR-652-5p, hsa-miR-3619-5p, hsa-miR-4489, hsa-miR-630, hsa-miR-1976, hsa-miR-4796-3p, hsa-miR-3177-5p, hsa-miR-4790-3p,
hsa-miR-6876-3p, hsa-miR-504-3p, hsa-miR-6735-3p, hsa-miR-6086, hsa-miR-15b-5p, hsa-miR-106a-3p, hsa-miR-548ah-5p, hsa-miR-30e-5p, hsa-miR-3613-3p, hsa-miR-510-5p, hsa-miR-5697, hsa-miR-4272, hsa-miR-371a-5p, hsa-miR-6739-5p, hsa-miR-802, hsa-miR-3173-3p, hsa-miR-9-5p, hsa-miR-6766-5p, hsa-miR-6894-5p, hsa-miR-548g-3p, hsa-miR-100-5p, hsa-miR-7155-5p, hsa-miR-3123, hsa-miR-5003-3p, hsa-miR-31-3p,
hsa-miR-216b-3p, hsa-miR-4252, hsa-miR-7-2-3p, hsa-miR-548as-3p, hsa-miR-4714-3p, hsa-miR-466, hsa-miR-496, hsa-miR-3120-3p, hsa-miR-4518, hsa-miR-6776-3p, hsa-miR-1238-3p, hsa-miR-1277-5p, hsa-miR-487a-3p, hsa-miR-6808-5p, hsa-miR-6798-5p, hsa-miR-187-3p, hsa-miR-4505, hsa-miR-4701-3p, hsa-miR-3175, hsa-miR-498-5p, hsa-miR-4458, hsa-miR-523-5p, hsa-miR-5011-3p, hsa-miR-1343-5p, hsa-miR-6515-3p,
hsa-miR-3169, hsa-miR-944, hsa-miR-514b-5p, hsa-miR-548x-3p, hsa-miR-5692a, hsa-miR-6722-3p, hsa-miR-670-5p, hsa-miR-4275, hsa-miR-6832-3p, hsa-miR-2682-5p, hsa-miR-4428, hsa-miR-6783-3p, hsa-miR-625-5p, hsa-miR-301a-3p, hsa-miR-193a-3p, hsa-miR-4514, hsa-miR-449c-5p, hsa-miR-370-3p, hsa-miR-589-3p, hsa-miR-876-5p, hsa-miR-4720-3p, hsa-miR-1909-3p, hsa-miR-6809-3p, hsa-miR-3609, hsa-miR-6866-3p,
hsa-miR-4690-5p, hsa-miR-3180-5p, hsa-miR-204-5p, hsa-miR-520d-3p, hsa-miR-548u, hsa-miR-138-1-3p, hsa-miR-543, hsa-miR-30c-5p, hsa-miR-505-3p, hsa-miR-7108-5p, hsa-miR-519a-5p, hsa-miR-3167, hsa-miR-5586-3p, hsa-miR-1266-5p, hsa-miR-5583-5p, hsa-miR-6881-3p, hsa-miR-889-3p, hsa-miR-329-3p, hsa-miR-6819-3p, hsa-miR-126-3p, hsa-miR-199a-3p, hsa-miR-623, hsa-miR-658, hsa-miR-557, hsa-miR-6871-5p,
hsa-miR-181a-5p, hsa-miR-205-5p, hsa-miR-6752-3p, hsa-miR-4791, hsa-miR-548s, hsa-miR-382-5p, hsa-miR-520d-5p, hsa-let-7d-5p, hsa-miR-194-5p, hsa-miR-197-3p, hsa-miR-30c-2-3p, hsa-miR-4716-3p, hsa-miR-5011-5p, hsa-miR-6721-5p, hsa-miR-18a-3p, hsa-miR-8085, hsa-miR-31-5p, hsa-miR-4500, hsa-miR-6876-5p, hsa-miR-4283, hsa-miR-4662a-5p, hsa-miR-30d-5p, hsa-miR-6878-5p, hsa-miR-602, hsa-miR-23a-3p,
hsa-miR-1207-5p, hsa-miR-642a-3p, hsa-miR-511-3p, hsa-miR-1913, hsa-miR-548aq-3p, hsa-miR-520c-5p, hsa-miR-30a-5p, hsa-miR-26a-1-3p, hsa-miR-362-3p, hsa-miR-153-5p, hsa-miR-492, hsa-miR-302e, hsa-miR-1323, hsa-miR-4651, hsa-miR-382-3p, hsa-miR-124-3p, hsa-miR-512-3p, hsa-miR-4293, hsa-miR-3924, hsa-miR-7111-3p, hsa-miR-6132, hsa-miR-125b-5p, hsa-miR-130b-5p, hsa-miR-548ao-5p, hsa-miR-142-5p,
hsa-miR-130b-3p, hsa-miR-6083, hsa-miR-7160-3p, hsa-miR-21-5p, hsa-miR-4703-3p, hsa-miR-580-3p, hsa-miR-3153, hsa-miR-7856-5p, hsa-miR-3651, hsa-miR-637, hsa-miR-218-5p, hsa-miR-182-5p, hsa-miR-217-5p, hsa-miR-604, hsa-miR-3074-3p, hsa-miR-4699-5p, hsa-miR-4653-3p, hsa-miR-6716-5p, hsa-miR-6810-5p, hsa-miR-608, hsa-miR-520g-3p, hsa-miR-1277-3p, hsa-miR-6740-5p, hsa-miR-340-3p, hsa-miR-4667-5p,
hsa-miR-302b-3p, hsa-miR-376a-3p, hsa-miR-3615, hsa-miR-106b-3p, hsa-miR-29b-3p, hsa-miR-10b-5p, hsa-miR-370-5p, hsa-miR-1255a, hsa-miR-3191-3p, hsa-miR-4753-3p, hsa-miR-3194-3p, hsa-miR-541-3p, hsa-miR-25-5p, hsa-miR-4698, hsa-miR-6882-3p, hsa-miR-130a-5p, hsa-miR-4758-3p, hsa-miR-616-5p, hsa-miR-6516-3p, hsa-miR-1911-3p, hsa-miR-500a-3p, hsa-miR-3194-5p, hsa-miR-7110-3p, hsa-miR-3188, hsa-miR-105-5p,
hsa-miR-107, hsa-miR-548bb-3p, hsa-miR-548ar-3p, hsa-miR-5580-5p, hsa-miR-6742-3p, hsa-miR-6499-3p, hsa-miR-127-3p, hsa-miR-27a-5p, hsa-miR-1185-1-3p, hsa-miR-6732-5p, hsa-miR-144-3p, hsa-miR-22-5p, hsa-miR-3680-3p, hsa-miR-6747-3p, hsa-miR-548t-5p, hsa-miR-190a-5p, hsa-miR-374b-3p, hsa-miR-7161-5p, hsa-miR-548a-3p, hsa-miR-6834-3p, hsa-miR-7705, hsa-miR-202-3p, hsa-miR-486-5p, hsa-miR-450b-5p, hsa-miR-4278,
hsa-miR-663b, hsa-miR-548z, hsa-miR-5699-5p, hsa-let-7e-5p, hsa-miR-6859-5p, hsa-miR-6852-5p, hsa-miR-4712-3p, hsa-miR-548e-3p, hsa-miR-155-5p, hsa-miR-7844-5p, hsa-miR-5007-5p, hsa-miR-4647, hsa-miR-6814-5p, hsa-miR-425-5p, hsa-miR-765, hsa-miR-6512-5p, hsa-miR-143-5p, hsa-miR-203a-3p, hsa-miR-153-3p, hsa-miR-7153-5p, hsa-miR-10a-5p, hsa-miR-607, hsa-miR-7-1-3p, hsa-miR-6849-3p, hsa-miR-504-5p,
hsa-miR-4691-3p, hsa-miR-5691, hsa-miR-513c-5p, hsa-miR-5006-3p, hsa-miR-4755-5p, hsa-let-7a-5p, hsa-miR-4733-3p, hsa-miR-587, hsa-miR-21-3p, hsa-miR-3937, hsa-miR-6733-5p, hsa-miR-507, hsa-miR-661, hsa-miR-582-3p, hsa-miR-5787, hsa-miR-7853-5p, hsa-miR-6736-5p, hsa-miR-98-5p, hsa-miR-8485, hsa-miR-6720-5p, hsa-miR-526b-3p, hsa-miR-2392, hsa-miR-22-3p, hsa-miR-4436b-5p, hsa-miR-5003-5p,
hsa-miR-592, hsa-miR-17-3p, hsa-miR-34a-3p, hsa-miR-181b-5p, hsa-miR-1255b-5p, hsa-miR-1-3p, hsa-miR-4483, hsa-miR-27a-3p, hsa-miR-603, hsa-miR-3064-5p, hsa-miR-152-3p, hsa-miR-29a-5p, hsa-miR-3124-3p, hsa-miR-6780a-3p, hsa-miR-222-3p, hsa-miR-766-5p, hsa-miR-203b-3p, hsa-miR-761, hsa-miR-596, hsa-miR-542-3p, hsa-miR-3121-3p, hsa-miR-4696, hsa-miR-524-5p, hsa-miR-548f-3p, hsa-miR-15a-5p,
hsa-miR-664a-5p, hsa-miR-5192, hsa-miR-1236-3p, hsa-miR-6828-5p, hsa-miR-518f-5p, hsa-miR-6731-5p, hsa-miR-141-3p, hsa-miR-766-3p, hsa-miR-497-5p, hsa-let-7f-1-3p, hsa-miR-5586-5p, hsa-miR-6745, hsa-miR-3144-3p, hsa-miR-4794, hsa-miR-1343-3p, hsa-miR-376a-5p, hsa-miR-646, hsa-miR-6805-5p, hsa-miR-4305, hsa-miR-6763-5p, hsa-miR-520h, hsa-miR-25-3p, hsa-miR-1185-2-3p, hsa-miR-6074, hsa-miR-6868-3p,
hsa-miR-4257, hsa-miR-518d-5p, hsa-miR-29c-3p, hsa-miR-3160-3p, hsa-miR-4789-5p, hsa-miR-4308, hsa-miR-126-5p, hsa-miR-3064-3p, hsa-miR-595, hsa-miR-302c-3p, hsa-miR-5186, hsa-miR-1207-3p, hsa-miR-6891-5p, hsa-miR-6869-5p, hsa-miR-195-5p, hsa-miR-301a-5p, hsa-miR-326, hsa-miR-26a-2-3p, hsa-miR-548av-3p, hsa-miR-558, hsa-miR-548d-3p, hsa-miR-6769b-3p, hsa-miR-106b-5p, hsa-miR-380-3p, hsa-miR-574-5p,
hsa-miR-8052, hsa-miR-4804-3p, hsa-miR-3941, hsa-miR-181c-5p, hsa-miR-3675-5p, hsa-miR-718, hsa-miR-605-5p, hsa-miR-34c-5p, hsa-miR-449b-5p, hsa-miR-4775, hsa-miR-3616-5p, hsa-miR-6822-5p, hsa-miR-4722-5p, hsa-miR-4279, hsa-miR-8063, hsa-miR-4715-3p, hsa-let-7a-3p, hsa-miR-132-3p, hsa-miR-377-3p, hsa-miR-3916, hsa-miR-5700, hsa-miR-4795-5p, hsa-miR-211-5p, hsa-miR-6510-5p, hsa-miR-19a-3p,
hsa-miR-590-5p, hsa-miR-597-5p, hsa-miR-519b-3p, hsa-miR-548c-3p, hsa-miR-92a-3p, hsa-miR-889-5p, hsa-miR-3658, hsa-miR-335-5p, hsa-miR-3162-3p, hsa-miR-19b-3p, hsa-miR-301b-3p, hsa-miR-338-5p, hsa-miR-526a-5p, hsa-miR-3201, hsa-miR-6769a-5p, hsa-miR-3132, hsa-miR-7110-5p, hsa-miR-5584-5p, hsa-miR-1293, hsa-miR-6788-5p, hsa-miR-3150a-3p, hsa-miR-6750-5p, hsa-miR-449b-3p, hsa-miR-6836-5p, hsa-miR-4722-3p,
hsa-miR-186-3p, hsa-miR-371b-5p, hsa-miR-365a-5p, hsa-miR-6847-5p, hsa-miR-7152-5p, hsa-miR-6893-3p, hsa-miR-6752-5p, hsa-miR-3667-3p, hsa-miR-942-5p, hsa-miR-4487, hsa-miR-20b-5p, hsa-miR-4662b, hsa-miR-302d-3p, hsa-miR-4652-5p, hsa-miR-4426, hsa-miR-6893-5p, hsa-miR-671-5p, hsa-miR-4517, hsa-miR-224-3p, hsa-miR-1287-5p, hsa-miR-33a-3p, hsa-let-7c-5p, hsa-miR-3152-3p, hsa-miR-128-3p, hsa-miR-16-5p,
hsa-miR-1914-5p, hsa-miR-626, hsa-miR-642b-3p, hsa-miR-361-5p, hsa-miR-4672, hsa-miR-146a-5p, hsa-miR-6778-3p, hsa-miR-1287-3p, hsa-miR-548o-3p, hsa-let-7b-5p, hsa-miR-3129-3p, hsa-miR-670-3p, hsa-miR-429, hsa-miR-1237-3p, hsa-miR-302a-3p, hsa-miR-4645-5p, hsa-miR-545-3p, hsa-miR-548ac, hsa-miR-200c-3p, hsa-miR-548h-3p, hsa-miR-6744-5p, hsa-miR-377-5p, hsa-miR-26b-5p, hsa-miR-6842-3p, hsa-miR-372-3p,
hsa-miR-4723-3p, hsa-miR-192-5p, hsa-miR-450a-1-3p, hsa-miR-494-3p, hsa-miR-1229-5p, hsa-miR-1266-3p, hsa-miR-6516-5p, hsa-miR-4495, hsa-miR-6077, hsa-miR-345-3p, hsa-miR-1180-5p, hsa-miR-20a-5p, hsa-miR-6756-5p, hsa-miR-23b-3p, hsa-miR-373-3p, hsa-miR-874-5p, hsa-miR-3192-5p, hsa-miR-519c-5p, hsa-miR-6768-3p, hsa-miR-455-3p, hsa-miR-520c-3p, hsa-miR-3907, hsa-miR-4732-3p, hsa-miR-4254, hsa-miR-8065,
hsa-miR-330-5p, hsa-miR-6835-3p, hsa-miR-130a-3p, hsa-miR-146b-5p, hsa-miR-373-5p, hsa-miR-4656, hsa-miR-584-5p, hsa-miR-216a-5p, hsa-miR-647, hsa-miR-3183, hsa-miR-214-3p, hsa-miR-3619-3p, hsa-miR-553, hsa-miR-767-5p, hsa-miR-8087, hsa-miR-4695-5p, hsa-miR-3117-5p, hsa-let-7g-5p, hsa-miR-2114-5p, hsa-miR-873-5p, hsa-miR-122-5p, hsa-miR-4277, hsa-miR-375-3p, hsa-miR-4524a-5p, hsa-miR-6825-5p,
hsa-miR-1202, hsa-miR-619-3p, hsa-let-7b-3p, hsa-miR-4692, hsa-miR-4484, hsa-miR-4694-3p, hsa-miR-1248, hsa-miR-1262, hsa-miR-4668-3p, hsa-miR-3148, hsa-miR-6845-3p, hsa-miR-148a-3p, hsa-miR-6838-5p, hsa-miR-548e-5p, hsa-let-7i-5p, hsa-miR-4292
